Cediranib
Homo sapiens, DSigDB

Evidence: PubChem bioassay activity

Targets (1):
- YES1 (YES proto-oncogene 1, Src family tyrosine kinase): Potency 0.0434 uM
